Organism: Mus musculus
Source: miEAA, GO Annotations indirect mature

microRNAs (34):
- mmu-miR-135a-5p
- mmu-miR-30e-5p
- mmu-miR-146a-5p
- mmu-miR-30a-5p
- mmu-miR-495-3p
- mmu-miR-466m-5p
- mmu-miR-200b-3p
- mmu-miR-16-5p
- mmu-miR-34a-5p
- mmu-miR-20a-5p
- mmu-miR-15a-5p
- mmu-miR-669m-5p
- mmu-miR-466n-5p
- mmu-miR-326-3p
- mmu-miR-466k
- mmu-miR-125b-5p
- mmu-miR-433-3p
- mmu-miR-466i-5p
- mmu-miR-129-5p
- mmu-miR-466l-5p
- mmu-miR-3088-3p
- mmu-miR-466h-5p
- mmu-miR-30c-5p
- mmu-miR-122-5p
- mmu-miR-106a-5p
- mmu-miR-5101
- mmu-miR-324-5p
- mmu-miR-125a-5p
- mmu-miR-466j
- mmu-miR-9-5p
- mmu-miR-466d-5p
- mmu-miR-17-5p
- mmu-miR-541-5p
- mmu-miR-1192

microRNA set: astrocyte activation (GO:0048143)
